Pathway: RNA Polymerase II Transcription Initiation And Promoter Clearance
Species: Rattus norvegicus
Database: Reactome, Enrichment Map gene sets
Identifier: 10184059
Note: members projected from human orthologs

Genes (43):
Polr2c, AC109542.1, Gtf2a2, Mnat1, Ercc3, Polr2i, Ercc2, Taf10, Gtf2h5, Polr2g, Polr2a, Taf2, Taf4b, Polr2e, Taf13, Taf4, Taf11, LOC120098305, Ccnh, Taf9b, Polr2b, Taf5, Gtf2f2, Gtf2f1, Tbp,
Taf6, Gtf2h3, Gtf2e2, Polr2d, Polr2j, Taf15, Cdk7, Gtf2h1, Gtf2b, Gtf2h2, Polr2f, Taf12, Gtf2e1, Gtf2a1, Taf1, Taf9, Taf7l-ps1, Taf7
